# failure of chorioallantoic fusion

Organism: Mus musculus (genes given as human orthologs)
Source: Harmonizome dataset MPO Gene-Phenotype Associations
Set type: phenotype
Association: gene-phenotype associations from phenotyping studies of knockout mice
Measurement: association by various assays depending on phenotype

failure to initiate and/or complete the formation of a highly vascularized extra-embryonic fetal membrane by fusion of the chorion and allantois (Mammalian Phenotype Ontology, MP_0009657)

Genes (53):
ABI1, CCDC160, CCN1, CCNF, CDX2, CHM, CRB2, DDX11, DNAJB6, DNMT3L, DPH3, ENPP2, EPB41L5, ERF, ESRRB, FGFR2, FN1, FOXF1, FURIN, GRB2, GTF2I, GTF2IRD1, HGS, HIRA, HNRNPU,
HUS1, IPMK, ITGA4, ITGB1, KAT7, LDB1, LEFTY2, MIB1, NCKAP1, NR6A1, PAXIP1, PLPP3, PTEN, PTK2, RPS6KA6, RTEL1, SETD2, SLC34A2, SMAD1, SMAD2, TBX4, TENM4, TGFB1, TPT1, UBR5,
USP9X, VCAM1, ZFP36L1

Link: http://www.informatics.jax.org/searches/Phat.cgi?id=MP:0009657
